# translation release factor activity, codon nonspecific

Organism: Sus scrofa
Source: Gene Ontology annotations
Aspect: molecular function
Evidence codes: IBA biological aspect of ancestor; IEA electronic annotation

A translation release factor that is not specific to particular codons; binds to guanine nucleotides.

Genes annotated directly (1):
- MRPL58 (mitochondrial ribosomal protein L58): enables, IBA; IEA

Identifier: GO:0016150
Parent terms: is a translation release factor activity
